holoprosencephaly 3
Xenopus laevis, Alliance of Genome Resources disease annotations

A holoprosencephaly that has material basis in heterozygous mutation in the SHH gene on chromosome 7q36.

Identifier: DOID:0110875
Synonyms: HLP3; HPE3
Parent terms: is a autosomal dominant disease; is a holoprosencephaly
Evidence codes: IEA electronic annotation

Associated genes (2):
- shh.L (sonic hedgehog L homeolog): implicated via orthology, IEA based on SHH (Hsa)
- shh.S (sonic hedgehog S homeolog): implicated via orthology, IEA based on SHH (Hsa)
